Organism: Canis lupus familiaris
Source: Gene Ontology annotations
Aspect: biological process
Evidence codes: IEA electronic annotation

Genes annotated directly (1):
- CDK5RAP3 (CDK5 regulatory subunit associated protein 3): involved in, IEA

GO term: definitive erythrocyte differentiation
Erythrocyte differentiation which occurs as part of the process of definitive hemopoiesis.
Identifier: GO:0060318
Synonyms: definitive erythropoiesis; definitive RBC differentiation; definitive red blood cell differentiation
Parent terms: is a erythrocyte differentiation; part of definitive hemopoiesis
